GOCC_UDP_N_ACETYLGLUCOSAMINE_TRANSFERASE_COMPLEX
Mus musculus, MSigDB 2026.2.Mm, GO cellular component

UDP-N-acetylglucosamine transferase complex

Exact source: GO:0043541

Members (9):
Alg13, Alg14, Ext1, Ext2, Has1, Has2, Has3, Ugt3a1, Ugt3a2
